# cell growth (GO:0016049)

Organism: Mus musculus
Source: miEAA, GO Annotations indirect mature

microRNAs (24):
- mmu-miR-1187
- mmu-miR-15a-5p
- mmu-miR-16-5p
- mmu-miR-181a-5p
- mmu-miR-1904
- mmu-miR-195a-5p
- mmu-miR-204-5p
- mmu-miR-210-3p
- mmu-miR-3098-3p
- mmu-miR-3105-3p
- mmu-miR-340-5p
- mmu-miR-34a-5p
- mmu-miR-376b-3p
- mmu-miR-429-3p
- mmu-miR-449a-5p
- mmu-miR-466a-5p
- mmu-miR-466d-5p
- mmu-miR-466e-5p
- mmu-miR-466i-5p
- mmu-miR-466k
- mmu-miR-466l-5p
- mmu-miR-466p-5p
- mmu-miR-497a-5p
- mmu-miR-503-5p
